microRNA set: TRIM32
Species: Homo sapiens
Database: miEAA, NPInter mature

microRNAs (1):
- hsa-miR-155-3p
